Organism: Xenopus laevis
Source: Gene Ontology annotations
Aspect: molecular function
Evidence codes: IEA electronic annotation; ISS sequence or structural similarity

Genes annotated directly (4):
- scnn1b.L: contributes to, ISS | enables, IEA
- grin1.L (glutamate ionotropic receptor NMDA type subunit 1 L homeolog): enables, ISS
- scnn1a.L: contributes to, ISS | enables, IEA
- scnn1g.L: contributes to, ISS | enables, IEA

Genes annotated directly: enables, IEA (9):
- asic2.S (acid sensing ion channel subunit 2 S homeolog)
- scnn1b.S
- asic1.L (acid sensing ion channel subunit 1 L homeolog)
- scnn1a.S
- tpcn1.L (two pore segment channel 1 L homeolog)
- asic2.L (acid sensing ion channel subunit 2 L homeolog)
- scnn1g.S
- scnn1d.L
- asic1.S (acid sensing ion channel subunit 1 S homeolog)

Further genes annotated to more specific terms (1):
- grik2.S (glutamate receptor, ionotropic, kainate 2 S homeolog)

GO term: ligand-gated sodium channel activity
Enables the transmembrane transfer of a sodium ion by a channel that opens when a specific ligand has been bound by the channel complex or one of its constituent parts.
Identifier: GO:0015280
Parent terms: is a sodium channel activity; is a ligand-gated monoatomic cation channel activity
Child terms with annotated genes: kainate selective glutamate receptor activity (1)
